# acireductone synthase activity

Organism: Candida tropicalis MYA-3404
Source: Gene Ontology annotations
Aspect: molecular function
Evidence codes: IEA electronic annotation

Catalysis of the reactions:5-methylsulfanyl-2,3-dioxopentyl phosphate + H2O = 1,2-dihydroxy-5-(methylsulfanyl)pent-1-en-3-one + phosphate.

Genes annotated directly (1):
- CTRG_01277 (putative acireductone synthase): enables, IEA

Identifier: GO:0043874
Parent terms: is a phosphatase activity
